Organism: Mus musculus
Source: TFLink, small- and large-scale evidence

Targets (1):
- Nfkb1 (nuclear factor of kappa light polypeptide gene enhancer in B cells 1, p105)

Transcription factor: Zfp384 (zinc finger protein 384)
